Organism: Rattus norvegicus
Source: miEAA, miRWalk GO mature

microRNAs (4):
rno-miR-1-3p, rno-miR-206-3p, rno-miR-494-3p, rno-miR-320-3p

microRNA set: GO0040014 regulation of multicellular organism growth
